Gene set: PMC2518525-pone.0002847.s002.xls-Dec Genes AA-CA P 0 05-Unnamed 1 TEAD1
Species: Homo sapiens
Database: Enrichr library Rummagene transcription factors
Study: PMC2518525
Set type: gene sets mined from supplementary tables of open-access papers
Resource: https://rummagene.com/

Genes (121):
- APBB2 (amyloid beta precursor protein binding family B member 2)
- RGS7 (regulator of G protein signaling 7)
- EPHA2 (EPH receptor A2)
- STXBP6 (syntaxin binding protein 6)
- PTHLH (parathyroid hormone like hormone)
- EXTL1 (exostosin like glycosyltransferase 1)
- SEMA3A (semaphorin 3A)
- RALGDS (ral guanine nucleotide dissociation stimulator)
- QPRT (quinolinate phosphoribosyltransferase)
- CFLAR (CASP8 and FADD like apoptosis regulator)
- ANXA10 (annexin A10)
- AK2 (adenylate kinase 2)
- NPC1 (NPC intracellular cholesterol transporter 1)
- EIF5AL1 (eukaryotic translation initiation factor 5A like 1)
- SPCS3 (signal peptidase complex subunit 3)
- GRK3 (G protein-coupled receptor kinase 3)
- PRDX6 (peroxiredoxin 6)
- TSPAN13 (tetraspanin 13)
- TGM2 (transglutaminase 2)
- RUNX1 (RUNX family transcription factor 1)
- MAP3K9 (mitogen-activated protein kinase kinase kinase 9)
- SRSF6 (serine and arginine rich splicing factor 6)
- TNFRSF10B (TNF receptor superfamily member 10b)
- BEX4 (brain expressed X-linked 4)
- RGS2 (regulator of G protein signaling 2)
- HDAC9 (histone deacetylase 9)
- CPA4 (carboxypeptidase A4)
- STC1 (stanniocalcin 1)
- GLRX (glutaredoxin)
- ESM1 (endothelial cell specific molecule 1)
- UBFD1 (ubiquitin family domain containing 1)
- TNFRSF10D (TNF receptor superfamily member 10d)
- MAP3K5 (mitogen-activated protein kinase kinase kinase 5)
- NPAS1 (neuronal PAS domain protein 1)
- EIF5A (eukaryotic translation initiation factor 5A)
- ANGPT1 (angiopoietin 1)
- KRT18 (keratin 18)
- JUP (junction plakoglobin)
- RBM3 (RNA binding motif protein 3)
- P4HA2 (prolyl 4-hydroxylase subunit alpha 2)
- SLC4A7 (solute carrier family 4 member 7)
- PLOD2 (procollagen-lysine,2-oxoglutarate 5-dioxygenase 2)
- TIMP1 (TIMP metallopeptidase inhibitor 1)
- LRRN3 (leucine rich repeat neuronal 3)
- NPAS2 (neuronal PAS domain protein 2)
- PSTPIP2 (proline-serine-threonine phosphatase interacting protein 2)
- AGT (angiotensinogen)
- TNFSF4 (TNF superfamily member 4)
- ZNF804A (zinc finger protein 804A)
- IL6 (interleukin 6)
- CHN1 (chimerin 1)
- TNFRSF10A (TNF receptor superfamily member 10a)
- AMPD3 (adenosine monophosphate deaminase 3)
- TNFRSF10C (TNF receptor superfamily member 10c)
- HGD (homogentisate 1,2-dioxygenase)
- PTPN3 (protein tyrosine phosphatase non-receptor type 3)
- ATP10A (ATPase phospholipid transporting 10A (putative))
- FZD7 (frizzled class receptor 7)
- GALC (galactosylceramidase)
- SLC24A3 (solute carrier family 24 member 3)
- RIN3 (Ras and Rab interactor 3)
- PTGS2 (prostaglandin-endoperoxide synthase 2)
- VEGFA (vascular endothelial growth factor A)
- PTS (6-pyruvoyltetrahydropterin synthase)
- HLA-DMB (major histocompatibility complex, class II, DM beta)
- STAC (SH3 and cysteine rich domain)
- NID2 (nidogen 2)
- LIF (LIF interleukin 6 family cytokine)
- PAMR1 (peptidase domain containing associated with muscle regeneration 1)
- LRRC17 (leucine rich repeat containing 17)
- UCHL1 (ubiquitin C-terminal hydrolase L1)
- MTRR (5-methyltetrahydrofolate-homocysteine methyltransferase reductase)
- ADI1 (acireductone dioxygenase 1)
- EPHA5 (EPH receptor A5)
- SLC39A4 (solute carrier family 39 member 4)
- EMC1 (ER membrane protein complex subunit 1)
- FMOD (fibromodulin)
- ELP5 (elongator acetyltransferase complex subunit 5)
- GNA14 (G protein subunit alpha 14)
- OAZ1 (ornithine decarboxylase antizyme 1)
- CTSC (cathepsin C)
- S100A3 (S100 calcium binding protein A3)
- BNIP3 (BCL2 interacting protein 3)
- CLIC5 (CLIC family member 5)
- TEK (TEK receptor tyrosine kinase)
- ITGB4 (integrin subunit beta 4)
- RNF20 (ring finger protein 20)
- COL13A1 (collagen type XIII alpha 1 chain)
- SLC12A8 (solute carrier family 12 member 8)
- CCL20 (C-C motif chemokine ligand 20)
- LXN (latexin)
- GPX3 (glutathione peroxidase 3)
- JAM2 (junctional adhesion molecule 2)
- MFAP2 (microfibril associated protein 2)
- BHLHE40 (basic helix-loop-helix family member e40)
- TRIB3 (tribbles pseudokinase 3)
- COL4A6 (collagen type IV alpha 6 chain)
- SPRY1 (sprouty RTK signaling antagonist 1)
- CCND2 (cyclin D2)
- PPME1 (protein phosphatase methylesterase 1)
- MYOZ2 (myozenin 2)
- RARB (retinoic acid receptor beta)
- EPHB4 (EPH receptor B4)
- ANTXR1 (ANTXR cell adhesion molecule 1)
- BBS9 (Bardet-Biedl syndrome 9)
- SEMA6D (semaphorin 6D)
- FLT1 (fms related receptor tyrosine kinase 1)
- MAB21L1 (mab-21 like 1)
- ADAMTS3 (ADAM metallopeptidase with thrombospondin type 1 motif 3)
- UCP2 (uncoupling protein 2)
- KRT8 (keratin 8)
- IL20RA (interleukin 20 receptor subunit alpha)
- SOX11 (SRY-box transcription factor 11)
- PLAUR (plasminogen activator, urokinase receptor)
- ST3GAL5 (ST3 beta-galactoside alpha-2,3-sialyltransferase 5)
- HBEGF (heparin binding EGF like growth factor)
- FLNB (filamin B)
- CCDC68 (coiled-coil domain containing 68)
- SINHCAF (SIN3-HDAC complex associated factor)
- ITGA6 (integrin subunit alpha 6)
- DSG2 (desmoglein 2)
